# lymphatics, small intestine

Organism: Homo sapiens
Source: Human Reference Atlas ASCT+B tables
Organ: small intestine

Protein markers (2):
- PECAM1 (platelet and endothelial cell adhesion molecule 1)
- Podoplanin

Located in: Lamina propria/Gut associated lymphoid tissue (GALT)
